autosomal recessive spinocerebellar ataxia 34
Caenorhabditis elegans, Alliance of Genome Resources disease annotations

An autosomal recessive cerebellar ataxia that has material basis in homozygous mutation in the CA8 gene on chromosome 8q12.1.

Identifier: DOID:0070558
Synonyms: CAMRQ3; CAMRQ syndrome 3; cerebellar ataxia and mental retardation with or without quadrupedal locomotion 3; cerebellar ataxia, impaired intellectual development, and dysequilibrium syndrome 3; CEREBELLAR ATAXIA, INTELLECTUAL DISABILITY, AND DYSEQUILIBRIUM SYNDROME 3; cerebellar ataxia, mental retardation, and disequilibrium syndrome 3
Parent terms: is a autosomal recessive cerebellar ataxia; is a cerebellar ataxia, impaired intellectual development, and dysequilibrium syndrome
Evidence codes: IEA electronic annotation

Associated genes (3):
- cah-5 (Putative carbonic anhydrase 5): implicated via orthology, IEA based on CA8 (Hsa), Ca8 (Mmu)
- cah-3 (Putative carbonic anhydrase 3): implicated via orthology, IEA based on Ca8 (Mmu)
- cah-6 (Carbonic anhydrase): implicated via orthology, IEA based on Ca8 (Mmu)
